Gene list: 16188652-table1a
Species: Homo sapiens
Database: Enrichr library GeneSigDB
Study: PMID:16188652
Set type: gene signatures transcribed from tables of published papers
Resource: https://pubmed.ncbi.nlm.nih.gov/22110038/

Genes (49):
AGO2, AIM2, ALDOA, ASPM, AURKA, BIRC5, CBX3, CCT2, CENPW, CHRM3, CKS1B, CMSS1, CPSF3, CTD-2522F11.1, DSG2, ENO1, EXOSC4, IFI16, ILF3, KB-67B5.16, KIF14, KIF20B, LARS2, LAS1L, LGALS1,
MTPAP, NADK, NOL11, OPN3, PDHA1, PFN1, PSMD4, RAD18, RANP1, RFC4, ROBO1, RP11-204C16.4, RUMY1, RUVBL1, SELENOI, SLC19A1, SNX5, TAGLN2, TBCB, TCOF1, TMPO, TRIP13, UBE2I, WEE1
